Organism: Homo sapiens
Source: ChEA3 tissue library, ovary
Content: genes co-expressed with the factor in samples of this tissue

Co-expressed genes (300):
HVCN1, ZP4, FRMPD1, ITK, TMEM78, GAPDHP75, RALGPS1, LYPD5, IL17RD, RPL23AP34, FSAF1, HSH2D, BNIP3P41, COL6A4P2, TRGC2, ABCB10P1, LILRB5, CTB-167G5.6, UTY, RP11-206P5.1, GJD4, GPR83, DSTNP4, SYN3, NPAP1P2,
AC112198.1, IGBP1P3, ENO1P2, RP11-277I20.3, AC005255.6, CNOT7P2, CTD-2057J6.2, ACE3P, RP5-828K20.1, RP11-635O16.1, RAC1P6, OR10AB1P, TNPO1P3, RBM22P1, MAN1C1, OR51G2, RP11-261C10.8, GJD2, KLLN, ALOX12P1, NAT8B, RPL23AP93, CDHR4, DIRAS2, MTCO1P25,
SNRPD1, NOC2LP2, MSNP1, ENO1P3, RP11-96L14.7, IGBP1P5, AC009274.6, AC024560.3, KRT18P57, PSPN, LINC03042, DEFA10P, TERB1, PCBD2, VMAC, SUGT1P2, VN1R1, EIF4A1P8, IDO2, ZNF835, BCO2, SPATA7, FOXR2, OR7E101P, SLC4A1,
TAS2R43, RHOT1P1, MTHFD2P1, SLC6A3, SERF1A, DUX4L51, CA14, MRPL48P1, AGBL2, PRAMEF2, CWH43, CLIC4P1, RP11-357K9.2, FAM90A27P, RPL3P2, CLEC7A, PGAM1P11, CEP57L1, RFT1, TAS2R39, MRLN, KYAT3, CUZD1, SAYSD1, HNRNPA1P68,
AC013410.1, ZNF544, CFL1P2, KIF4B, BPIFA3, HMGB3P8, PLEKHD1, PALM2AKAP2, RP1-140J1.4, BARD1, NIM1K, SPATA3, TTC23, RPL23AP32, FSCB, OR2AT4, ZNF676, KRT8P12, AC074141.1, TRIM5, NYX, CCDC170, EEF1A1P14, NCR3, CTSW,
RP11-497H16.5, RNF138P1, DELEC1, SLC6A14, ZNF385D, HMGB1P27, WDR19, ENY2, CT45A11P, DYNC2LI1, LRTOMT, AC009060.2, SEC14L6, DUSP28, MTND5P11, RP11-700P18.1, MPHOSPH9, CKAP2L, CCDC116, CATIP, KBTBD4, CALHM5, GABRA2, FDPSP5, FNBP4,
MFAP1, CEP41, PDILT, THAP6, APOBEC3D, CES3, DRC11, QRSL1P3, RP4-701O16.5, NPFFR1, ZCCHC7, DRC9, TPI1P2, SMAD1, TNPO1P2, DET1, CENPIP1, RP11-611L7.2, ABCC13, NFE2, PGBD3, OLA1P2, FBXW10, SDHAP1, ABHD18,
TRIM73, SEPTIN10P1, ZSCAN12, TBX6, DYNAP, MYOCD, CELF5, RPP14, CRYZL1, RPS20P33, TMEM182, PCDHB1, CADM1, RP1-181J22.1, RP11-578O24.2, APOBEC3C, REPS2, CNTNAP3P1, LETM2, CYP3A43, ZNF549, ZNF773, NODAL, LILRA2, RP11-20L24.1,
RCC2P7, ZNF85, FDPSP8, RP11-227D13.2, NUP35, NAP1L6P, RP11-820K3.3, AL023806.1, RP11-454F8.2, KDSR, FHIT, PKMP2, SCGB3A2, RP11-234A1.1, MKRN9P, TMEM41A, GPM6A, THRAP3, NDUFA5P11, ZNF669, TRIM7, ENKUR, AC066615.1, MSS51, FUT2,
RP11-354K4.1, PIGF, ZNF662, RAB33B, CDC73, LCLAT1, FOLR3, PEX5L, RP11-175P13.3, DHRS1, KLHL2, BAIAP2L1, RNF39, CICP27, AC011242.5, RPL3P1, NME7, ACKR1, POMZP3, RP4-775C13.1, SNUPN, EIF3EP2, GRIP2, PTPN6, GRAMD4P7,
NUBPL, RP11-44M6.3, EYS, MTFMT, FBXW12, TMEM253, SLC25A5P3, OR2A7, AC004158.1, DPY19L2P2, CCT6A3P, SLC25A45, FDPSP1, ZCCHC8, FAAH2, EIF4A1P9, POFUT3, RSKR, VPS33A, RP11-362F19.2, MTCO1P55, RAB6D, ERV3-1, LMX1A, PRR23C,
PHF11, RP11-530N7.2, RPL34P34, NDUFV3, DNAJC5B, RP11-561O4.1, KRT8P1, GUSBP8, RPL13AP, RP11-38O23.4, HEMK1, RP11-472B18.1, C4orf36, ATAT1, PQBP1, INSC, WI2-2334D6.1, KBTBD12, RBM23, NBR2, CCNB3, IFNG, LRTM1, HCG27, CTB-23I7.3

Transcription factor: POU2F3 (POU class 2 homeobox 3)
